Organism: Drosophila melanogaster
Source: FlyEnrichr library GO Biological Process GeneRIF
Set type: genes linked to the term through PubMed papers that mention both

Genes (27):
Top2, cN-IIIB, E(spl)m8-HLH, Dscam1, CycG, gnu, flfl, hpo, InR, sli, Ptp61F, Mps1, Cenp-C, sds22, Dd, Fmr1, ninaE, wdb, dock, Pp1-87B, Cdk1, mus101, par-1, sav, trp,
png, Ptp69D

Gene list: peptidyl-histidine dephosphorylation (GO:0035971)
